Disease: amyotrophic lateral sclerosis-parkinsonism/dementia complex 1
Species: Rattus norvegicus
Database: Rat Genome Database disease ontology annotations
Description: A neurodegenerative disease characterized by chronic, progressive amyotrophic lateral sclerosis and parkinsonism-dementia. Susceptibility to this disease is influenced by heterozygous mutation in TRPM7 on 15q21.2.
Identifier: DOID:0111246
Synonyms: ALS-PDC; amyotrophic lateral sclerosis, Guam form; AMYOTROPHIC LATERAL SCLEROSIS-PARKINSONISM-DEMENTIA COMPLEX; amyotrophic lateral sclerosis, parkinsonism, dementia complex of Guam; Amyotrophic lateral sclerosis-parkinsonism-dementia of Guam syndrome; Guam disease
Parent terms: is a dementia; is a Parkinson's disease; is a amyotrophic lateral sclerosis
Evidence codes: ISO sequence orthology

Genes annotated directly (1):
- Trpm7 (transient receptor potential cation channel, subfamily M, member 7): ISO PMID:16051700; ISO from ClinVar PMID:25741868 | susceptibility, ISO from OMIM

Shown not to apply (1):
- Trpm7 : no association, ISO PMID:19405049
